olsalazine
Homo sapiens, DrugCentral

Targets (4):
- ALOX5 (arachidonate 5-lipoxygenase): inhibitor; mechanism of action; enzyme
- PPARG (peroxisome proliferator activated receptor gamma): agonist; mechanism of action; nuclear hormone receptor
- PTGS1 (prostaglandin-endoperoxide synthase 1): inhibitor; mechanism of action; enzyme
- PTGS2 (prostaglandin-endoperoxide synthase 2): inhibitor; mechanism of action; enzyme
